Organism: Homo sapiens
Source: Gene Ontology annotations
Aspect: biological process
Evidence codes: IEA electronic annotation; ISS sequence or structural similarity

Genes annotated directly (1):
- GRXCR1 (glutaredoxin and cysteine rich domain containing 1): involved in, ISS; IEA

Genes annotated directly: involved in, IEA (4):
ATP8B1, GABRA5, GABRB2, GABRB3

Further genes annotated to more specific terms (19):
- PAFAH1B1 (platelet activating factor acetylhydrolase 1b regulatory subunit 1)
- MYO3B (myosin IIIB)
- WHRN (whirlin)
- OTOGL (otogelin like)
- REST (RE1 silencing transcription factor)
- SLC4A7 (solute carrier family 4 member 7)
- PLS1 (plastin 1)
- CLRN2 (clarin 2)
- ADGRV1 (adhesion G protein-coupled receptor V1)
- TPRN (taperin)
- SOD1 (superoxide dismutase 1)
- KCNQ1 (potassium voltage-gated channel subfamily Q member 1)
- USH1C (USH1 protein network component harmonin)
- TSKU (tsukushi, small leucine rich proteoglycan)
- IFT88 (intraflagellar transport 88)
- ANKRD24 (ankyrin repeat domain 24)
- LRTOMT (leucine rich transmembrane and O-methyltransferase domain containing)
- PDZD7 (PDZ domain containing 7)
- STRC (stereocilin)

GO term: inner ear receptor cell development
The process whose specific outcome is the progression of an inner ear receptor cell over time, from its formation to the mature structure. Cell development does not include the steps involved in committing a cell to a specific fate.
Identifier: GO:0060119
Synonyms: inner ear hair cell development
Parent terms: is a neuron development; part of inner ear receptor cell differentiation
Child terms with annotated genes: auditory receptor cell development (14); vestibular receptor cell development (2); inner ear receptor cell stereocilium organization (16)
